# hsa-miR-4715-3p

Organism: Homo sapiens
Source: Harmonizome dataset TargetScan Predicted Conserved microRNA Targets
Set type: microRNA
Association: target gene-microRNA associations predicted using conserved miRNA seed sequences
Measurement: association by computational motif search

Genes (186):
ARHGEF5, ARMH3, TRPV2, BTC, WASL, PRPF40A, GRM3, PDCD10, GPCPD1, JAGN1, ZKSCAN8, HOXC11, SRCAP, EPO, MAP3K12, SETD3, PCYT1B, MRTFA, TENT4B, API5, ZNF862, TCTA, CCDC25, NKX3-1, FAM117A,
SLC71A2, FAM131B, TSTD2, DPY19L3, FBXW7, ABHD13, ARRB2, SREK1, STK38L, FBXO32, DLX6, CBLL1, KDM5A, CTPS2, MFHAS1, FAM229B, SRSF6, DCP2, FIGN, SPTB, FOXJ2, STK4, SMARCAD1, MRAP2, OARD1,
ZNF76, FBXL20, HYPK, CCNT2, CDH2, GORASP2, ATRIP, LAMC1, VGLL2, SH2B3, HTR2C, CCDC186, SMAD2, ABCA5, TRIM67, EMC7, HNRNPA1, DPF2, TEX261, SPMIP8, TANC2, HDAC9, PHF21A, PRIMA1, RIMS4,
ZDHHC17, GABRA1, FOXN3, EIF1AX, ATXN7L3, GMEB1, WDTC1, DERL1, PMEPA1, RSAD2, ST8SIA2, EFNB1, TCAF1, POC1A, RNF39, ENGASE, FBXO11, BCL6B, MAGT1, SMG7, ARHGAP35, DCAF8, WNK3, CDK13, TRIM39,
USP6, STAM, KLF14, FRAS1, CCDC6, NAPB, PITPNM3, ZBTB43, CHRDL1, TAOK1, KLHL31, STRIP1, EIF5A, WDR33, KPNA4, CELF2, DESI1, GIGYF2, SORL1, SHISA6, ABTB1, SLC35F1, FOXP1, UBXN7, ARNT,
NAP1L4, PICK1, VAX1, SRSF1, SEC14L2, MAZ, BCAT1, ACAP2, DGKI, XRRA1, AKIRIN2, FOXA1, KLHL3, ZNF710, PTPRF, TLK2, RIMS3, SLC25A1, CLYBL, FXR2, GPD1, PGM2L1, PODXL, ZNRF3, VPS53,
GIGYF1, TP53INP2, DGKG, XPNPEP3, BTG1, FAXC, SRRM4, TMEM33, ABCG4, CREB1, NFIB, HDAC4, KCNQ5, SYNJ2BP, SHE, TRAF3, C19orf47, RAB2A, INO80D, FGF5, RAB15, CCDC85C, HS2ST1, BSN, MGLL,
SLC5A3, PTAR1, RTL6, DNAJC6, SOCS4, RBM12, IGF2BP1, RAB3B, PRKCE, RUNX1T1, ILDR2

Link: http://www.targetscan.org/cgi-bin/targetscan/vert_70/targetscan.cgi?mirg=hsa-miR-4715-3p
